Organism: Mus musculus
Source: miEAA, miRPathDB GO Molecular function mature

microRNAs (9):
- mmu-miR-1191b-3p
- mmu-miR-1224-5p
- mmu-miR-130a-3p
- mmu-miR-130b-3p
- mmu-miR-301a-3p
- mmu-miR-3079-5p
- mmu-miR-34b-3p
- mmu-miR-466f-5p
- mmu-miR-7650-3p

microRNA set: G protein-coupled photoreceptor activity
